# protein localization to cell periphery

Organism: Homo sapiens
Source: miEAA, miRPathDB GO Biological process mature

microRNAs (15):
hsa-miR-1-3p, hsa-miR-124-3p, hsa-miR-126-3p, hsa-miR-133a-3p, hsa-miR-133b, hsa-miR-135a-5p, hsa-miR-145-5p, hsa-miR-184, hsa-miR-199a-5p, hsa-miR-200c-3p, hsa-miR-27a-5p, hsa-miR-34a-5p, hsa-miR-451a, hsa-miR-574-3p, hsa-miR-9-5p
